Set: TG(22:0/18:4(6Z,9Z,12Z,15Z)/20:4(8Z,11Z,14Z,17Z))
Species: Homo sapiens
Database: Harmonizome dataset HMDB Metabolites of Enzymes
Link: http://www.hmdb.ca/metabolites/HMDB46876
Set type: metabolite
Association: protein-metabolite associations by manual literature curation
Measurement: association by literature curation

Genes (34):
APOB, MGLL, PNPLA3, LPL, CES1, PNLIPRP2, APOE, LIPC, MTTP, PLB1, LIPA, APOA4, CPT2, CETP, CEL, SLC27A1, APOC3, APOA1, CPT1B, LIPG, LIPE, PNLIP, CD36, CPT1A, PNPLA4,
DGAT1, APOA5, P4HB, MOGAT2, PNLIPRP1, DGAT2, LIPF, MOGAT1, MOGAT3
